# N,N-dimethylaniline monooxygenase activity

Organism: Canis lupus familiaris
Source: Gene Ontology annotations
Aspect: molecular function
Evidence codes: IBA biological aspect of ancestor; IEA electronic annotation; ISS sequence or structural similarity

Catalysis of the reaction: N,N-dimethylaniline + NADPH + H+ + O2 = N,N-dimethylaniline N-oxide + NADP+ + H2O.

Genes annotated directly (2):
- FMO1 (flavin containing dimethylaniline monoxygenase 1): enables, IEA; ISS; IBA
- FMO3 (flavin containing dimethylaniline monoxygenase 3): enables, IEA; ISS; IBA

Genes annotated directly: enables, IEA; IBA (5):
- FMO2 (flavin containing dimethylaniline monoxygenase 2)
- FMO5 (flavin containing dimethylaniline monoxygenase 5)
- LOC490346 (putative dimethylaniline monooxygenase [N-oxide-forming] 6)
- FMO4 (flavin containing dimethylaniline monoxygenase 4)
- LOC478994 (flavin-containing monooxygenase 5-like)

Identifier: GO:0004499
Synonyms: dimethylaniline monooxygenase (N-oxide-forming) activity; methylphenyltetrahydropyridine N-monooxygenase activity
Parent terms: is a oxidoreductase activity, acting on paired donors, with incorporation or reduction of molecular oxygen, NAD(P)H as one donor, and incorporation of one atom of oxygen
